Organism: Danio rerio
Source: Alliance of Genome Resources disease annotations
Evidence codes: IEA electronic annotation

Associated genes (1):
- arl6ip1 (ARL6 interacting reticulophagy regulator 1): implicated via orthology, IEA based on ARL6IP1 (Hsa), Arl6IP1 (Dme)

Disease: hereditary spastic paraplegia 61
A hereditary spastic paraplegia that has material basis in mutation in the ARL6IP1 gene on chromosome 16p12.
Identifier: DOID:0110812
Synonyms: autosomal recessive spastic paraplegia 61; autosomal recessive spastic paraplegia type 61; spastic paraplegia-61; SPG61
Parent terms: is a autosomal recessive disease; is a hereditary spastic paraplegia
